# mmu-miR-99a-3p

Organism: Mus musculus
Source: DIANA-TarBase v9

Targets supported by HITS-CLIP (74):
- Abce1 (ATP-binding cassette, sub-family E member 1)
- Acbd5 (acyl-Coenzyme A binding domain containing 5)
- Acvr1b (activin A receptor, type 1B)
- Agl (amylo-1,6-glucosidase, 4-alpha-glucanotransferase)
- Ago2 (argonaute RISC catalytic subunit 2)
- Aldh5a1 (aldhehyde dehydrogenase family 5, subfamily A1)
- Anp32a (acidic nuclear phosphoprotein 32 family member A)
- Aprt (adenine phosphoribosyl transferase)
- Arhgap10 (Rho GTPase activating protein 10)
- Arih2 (ariadne RBR E3 ubiquitin protein ligase 2)
- Asph (aspartate-beta-hydroxylase)
- Atl2 (atlastin GTPase 2)
- Atp1a2 (ATPase, Na+/K+ transporting, alpha 2 polypeptide)
- Brd2 (bromodomain containing 2)
- Capza2 (capping actin protein of muscle Z-line subunit alpha 2)
- Ccnt2 (cyclin T2)
- Cebpb (CCAAT/enhancer binding protein beta)
- Ch25h (cholesterol 25-hydroxylase)
- Ddx27 (DEAD box helicase 27)
- Dhx57 (DExH-box helicase 57)
- Ecpas (Ecm29 proteasome adaptor and scaffold)
- Eid3 (EP300 interacting inhibitor of differentiation 3)
- Ep300 (E1A binding protein p300)
- Epas1 (endothelial PAS domain protein 1)
- Fos (Fos proto-oncogene, AP-1 transcription factor subunit)
- Fsd1l (fibronectin type III and SPRY domain containing 1-like)
- Fyn (Fyn proto-oncogene, Src family tyrosine kinase)
- Golga4 (golgin A4)
- Gpcpd1 (glycerophosphocholine phosphodiesterase 1)
- Hnrnpul2 (heterogeneous nuclear ribonucleoprotein U-like 2)
- Ino80d (INO80 complex subunit D)
- Irak3 (interleukin-1 receptor-associated kinase 3)
- Keap1 (kelch-like ECH-associated protein 1)
- Kif5b (kinesin family member 5B)
- Lnpep (leucyl/cystinyl aminopeptidase)
- Lonrf3 (LON peptidase N-terminal domain and ring finger 3)
- Lrrk1 (leucine-rich repeat kinase 1)
- Map2k3 (mitogen-activated protein kinase kinase 3)
- Mcm4 (minichromosome maintenance complex component 4)
- Mef2c (myocyte enhancer factor 2C)
- Mef2d (myocyte enhancer factor 2D)
- Mrpl3 (mitochondrial ribosomal protein L3)
- Mthfr (methylenetetrahydrofolate reductase)
- N4bp1 (NEDD4 binding protein 1)
- Nckap1l (NCK associated protein 1 like)
- Nfe2l2 (nuclear factor, erythroid derived 2, like 2)
- Nucleolin (nucleolin multifunctional protein)
- Olfml3 (olfactomedin-like 3)
- Pakap (paralemmin A kinase anchor protein)
- Pdlim5 (PDZ and LIM domain 5)
- Ppt1 (palmitoyl-protein thioesterase 1)
- Rasa3 (RAS p21 protein activator 3)
- Rc3h1 (RING CCCH (C3H) domains 1)
- Rint1 (RAD50 interactor 1)
- Rreb1 (ras responsive element binding protein 1)
- Sh3bp5 (SH3-domain binding protein 5 (BTK-associated))
- Slc20a1 (solute carrier family 20, member 1)
- Slc39a10 (solute carrier family 39 (zinc transporter), member 10)
- Slc61a1 (solute carrier family 61 member 1)
- Spaca6 (sperm acrosome associated 6)
- Spg21 (SPG21, maspardin)
- Spi1 (Spi-1 proto-oncogene)
- Sptbn1 (spectrin beta, non-erythrocytic 1)
- Srsf3 (serine and arginine-rich splicing factor 3)
- Taok3 (TAO kinase 3)
- Tax1bp1 (Tax1 (human T cell leukemia virus type I) binding protein 1)
- Tmem256 (transmembrane protein 256)
- Tpm1 (tropomyosin 1, alpha)
- Ttn (titin)
- Ubap2 (ubiquitin-associated protein 2)
- Unc93b1 (unc-93 homolog B1, TLR signaling regulator)
- Usp24 (ubiquitin specific peptidase 24)
- Usp48 (ubiquitin specific peptidase 48)
- Vps8 (VPS8 CORVET complex subunit)
